organism stress response variant WBPhenotype:0000067
Caenorhabditis elegans, WormEnrichr library RNAi Phenotypes WormBase 2018

Set type: genes associated with a phenotype

Genes (15):
ndub-7, frh-1, cku-80, pas-6, cox-5B, smf-3, rpn-6.1, icd-1, icd-2, mpk-1, cku-70, cyc-1, T02H6.11, pmr-1, col-121
